Set: Deoxyadenosine triphosphate
Species: Homo sapiens
Database: Harmonizome dataset HMDB Metabolites of Enzymes
Link: http://www.hmdb.ca/metabolites/HMDB01532
Set type: metabolite
Association: protein-metabolite associations by manual literature curation
Measurement: association by literature curation

Genes (36):
- APAF1 (apoptotic peptidase activating factor 1)
- GCK (glucokinase)
- HK2 (hexokinase 2)
- HK3 (hexokinase 3)
- MYBBP1A (MYB binding protein 1a)
- NME1 (NME/NM23 nucleoside diphosphate kinase 1)
- NME2 (NME/NM23 nucleoside diphosphate kinase 2)
- NME3 (NME/NM23 nucleoside diphosphate kinase 3)
- NME4 (NME/NM23 nucleoside diphosphate kinase 4)
- NME5 (NME/NM23 family member 5)
- NME6 (NME/NM23 nucleoside diphosphate kinase 6)
- NME7 (NME/NM23 family member 7)
- PKLR (pyruvate kinase L/R)
- PKM (pyruvate kinase M1/2)
- POLA1 (DNA polymerase alpha 1, catalytic subunit)
- POLB (DNA polymerase beta)
- POLD1 (DNA polymerase delta 1, catalytic subunit)
- POLD2 (DNA polymerase delta 2, accessory subunit)
- POLD3 (DNA polymerase delta 3, accessory subunit)
- POLE (DNA polymerase epsilon, catalytic subunit)
- POLE2 (DNA polymerase epsilon 2, accessory subunit)
- POLE3 (DNA polymerase epsilon 3, accessory subunit)
- POLE4 (DNA polymerase epsilon 4, accessory subunit)
- POLG (DNA polymerase gamma, catalytic subunit)
- POLH (DNA polymerase eta)
- POLI (DNA polymerase iota)
- POLK (DNA polymerase kappa)
- POLL (DNA polymerase lambda)
- POLM (DNA polymerase mu)
- POLQ (DNA polymerase theta)
- PRIM1 (DNA primase subunit 1)
- PRIM2 (DNA primase subunit 2)
- REV3L (REV3 like, DNA directed polymerase zeta catalytic subunit)
- UCK1 (uridine-cytidine kinase 1)
- UCK2 (uridine-cytidine kinase 2)
- UCKL1 (uridine-cytidine kinase 1 like 1)
